GO Molecular Function Annotations 2015
Organism: Homo sapiens
Source: Harmonizome

## trna-intron endonuclease activity
Catalysis of the endonucleolytic cleavage of pre-tRNA, producing 5'-hydroxyl and 2',3'-cyclic phosphate termini, and specifically removing the intron. (Gene Ontology, GO_0000213)
Genes: TSEN15, TSEN2, TSEN34

## inositol-polyphosphate 5-phosphatase activity
Catalysis of the reactions: D-myo-inositol 1,4,5-trisphosphate + H2O = myo-inositol 1,4-bisphosphate + phosphate, and 1D-myo-inositol 1,3,4,5-tetrakisphosphate + H2O = 1D-myo-inositol 1,3,4-trisphosphate + phosphate. (Gene Ontology, GO_0004445)
Genes: INPP5A, INPP5D, INPP5E, INPP5J, INPP5K, SYNJ1

## hydroxylysine kinase activity
Catalysis of the reaction: erythro-5-hydroxy-L-lysine + GTP = 5-phosphonooxy-L-lysine + GDP + 2 H(+). (Gene Ontology, GO_0047992)
Genes: HYKK

## alpha-1a adrenergic receptor binding
Interacting selectively and non-covalently with an alpha-1A adrenergic receptor. (Gene Ontology, GO_0031691)
Genes: ARRB2

## amino acid kinase activity
Catalysis of the transfer of a phosphate group, usually from ATP, to an amino acid substrate. (Gene Ontology, GO_0019202)
Genes: ALDH18A1

## sulfonylurea receptor binding
Interacting selectively and non-covalently with the sulfonylurea receptor, a regulatory subunit of the ATP-sensitive potassium ion channel. (Gene Ontology, GO_0017098)
Genes: HSP90AB1, KCNJ8

## chloride-transporting atpase activity
Catalysis of the transfer of a solute or solutes from one side of a membrane to the other according to the reaction: ATP + H2O + Cl-(out) = ADP + phosphate + Cl-(in). (Gene Ontology, GO_0008555)
Genes: PCYOX1

## carnitine o-acyltransferase activity
Catalysis of the transfer of an acyl group to an oxygen atom on the carnitine molecule. (Gene Ontology, GO_0016406)
Genes: CPT1A, CPT1B, CPT1C, CPT2, CRAT, CROT

## ferrous iron transmembrane transporter activity
Catalysis of the transfer of ferrous iron (Fe(II) or Fe2+) ions from one side of a membrane to the other. (Gene Ontology, GO_0015093)
Genes: SLC11A2, SLC39A14

## nucleosome-dependent atpase activity
Catalysis of the reaction: ATP + H2O = ADP + phosphate. This reaction requires the presence of one or more nucleosomes. (Gene Ontology, GO_0070615)
Genes: SMARCA1

## rap guanyl-nucleotide exchange factor activity
Stimulates the exchange of guanyl nucleotides associated with a GTPase of the Rap family. Under normal cellular physiological conditions, the concentration of GTP is higher than that of GDP, favoring the replacement of GDP by GTP in association with the GTPase. (Gene Ontology, GO_0017034)
Genes: RAP1A, RAPGEF1, RAPGEF2, RAPGEF3, RAPGEF5

## thiamine transmembrane transporter activity
Catalysis of the transfer of thiamine from one side of the membrane to the other. Thiamine is vitamin B1, a water soluble vitamin present in fresh vegetables and meats, especially liver. (Gene Ontology, GO_0015234)
Genes: SLC19A2, SLC19A3, TSPAN1

## pyruvate transmembrane transporter activity
Catalysis of the transfer of pyruvate, 2-oxopropanoate, from one side of the membrane to the other. (Gene Ontology, GO_0050833)
Genes: MPC1, MPC2, SLC16A7

## atpase activity, uncoupled
Catalysis of the reaction: ATP + H2O = ADP + phosphate; this reaction is not directly coupled to any other reaction. (Gene Ontology, GO_0042624)
Genes: ATP6V1F

## myosin phosphatase regulator activity
Modulation of the activity of the enzyme myosin phosphatase. (Gene Ontology, GO_0017020)
Genes: DMPK

## high-density lipoprotein particle receptor activity
Combining with a high-density lipoprotein particle and delivering the high-density lipoprotein into the cell via endocytosis. (Gene Ontology, GO_0070506)
Genes: ILDR1, SCARB1

## mevalonate transmembrane transporter activity
Catalysis of the transfer of mevalonate from one side of the membrane to the other. Mevalonate is the anion of mevalonic acid; its (R)-enantiomer is a strategic intermediate derived from hydroxymethylglutaryl-CoA in the biosynthesis of polyprenyl compounds. (Gene Ontology, GO_0015130)
Genes: SLC16A1

## cdp-glycerol diphosphatase activity
Catalysis of the reaction: CDP-glycerol + H(2)O = sn-glycerol 3-phosphate + CMP + 2 H(+). (Gene Ontology, GO_0047734)
Genes: ADPRM

## nitrate transmembrane transporter activity
Catalysis of the transfer of nitrate ions (NO3-) from one side of a membrane to the other. (Gene Ontology, GO_0015112)
Genes: AQP6

## high-affinity arginine transmembrane transporter activity
Catalysis of the transfer of arginine from one side of a membrane to the other. In high-affinity transport the transporter is able to bind the solute even if it is only present at very low concentrations. (Gene Ontology, GO_0005289)
Genes: SLC7A2

## s-malonyltransferase activity
Catalysis of the transfer of a malonyl group to a sulfur atom on the acceptor molecule. (Gene Ontology, GO_0016419)
Genes: FASN, MCAT

## cholestenol delta-isomerase activity
Catalysis of the reaction: 5-alpha-cholest-7-en-3-beta-ol = 5-alpha-cholest-8-en-3-beta-ol. (Gene Ontology, GO_0047750)
Genes: EBP, EBPL

## collagen binding involved in cell-matrix adhesion
Any collagen binding that occurs as part of cell-matrix adhesion. (Gene Ontology, GO_0098639)
Genes: ITGA1, ITGA10, ITGA11, ITGA2, ITGB1

## exodeoxyribonuclease iii activity
Catalysis of the degradation of double-stranded DNA. It acts progressively in a 3' to 5' direction, releasing 5'-phosphomononucleotides. (Gene Ontology, GO_0008853)
Genes: RAD1, RAD9A, TREX1, TREX2

## serine-trna ligase activity
Catalysis of the reaction: ATP + L-serine + tRNA(Ser) = AMP + diphosphate + L-seryl-tRNA(Ser). (Gene Ontology, GO_0004828)
Genes: SARS1, SARS2

## androsterone dehydrogenase (b-specific) activity
Catalysis of the reaction: NAD(P)+ + androsterone = NAD(P)H + H+ + 5-alpha-androstane-3,17-dione. The reaction is B-specific (i.e. the pro-S hydrogen is transferred from the 4-position of reduced nicotinamide cofactor) with respect to NAD(P)+. (Gene Ontology, GO_0047042)
Genes: AKR1C1

## xylulokinase activity
Catalysis of the reaction: D-xylulose + ATP = D-xylulose 5-phosphate + ADP + 2 H(+). (Gene Ontology, GO_0004856)
Genes: XYLB

## mitogen-activated protein kinase p38 binding
Interacting selectively and non-covalently with mitogen-activated protein kinase p38, an enzyme that catalyzes the transfer of phosphate from ATP to hydroxyl side chains on proteins in response to mitogen activation. (Gene Ontology, GO_0048273)
Genes: NFATC1, RPS6KA4, SPAG9, TAB1

## vasopressin receptor binding
Interacting selectively and non-covalently with a vasopressin receptor. (Gene Ontology, GO_0031893)
Genes: AVP, AVPR1A

## adenosine-phosphate deaminase activity
Catalysis of the reaction: an adenosine-phosphate + H20 = an inosine phosphate + NH3. Catalyzes the deamination of AMP, ADP or ATP. (Gene Ontology, GO_0047623)
Genes: AMPD1, AMPD2, AMPD3

